Hsp90 protein binding
Drosophila melanogaster, Gene Ontology annotations

Binding to Hsp90 proteins, any of a group of heat shock proteins around 90kDa in size.

Identifier: GO:0051879
Synonyms: Hsp90 binding; Hsp90 class protein binding
Parent terms: is a heat shock protein binding
Aspect: molecular function
Evidence codes: IBA biological aspect of ancestor; IDA direct assay; IEA electronic annotation; ISS sequence or structural similarity

Genes annotated directly (4):
- Dpit47 (DNA polymerase interacting tpr containing protein of 47kD): enables, IDA PMID:11493638; IEA; IBA
- p23 (p23): enables, IEA; IBA
- spag (spaghetti): enables, ISS
- STUB1 (STIP1 homology and U-box containing protein 1): enables, ISS; ISS PMID:10330192

Genes annotated directly: enables, IBA (6):
- CG15120 (uncharacterized protein)
- CG17349 (uncharacterized protein)
- CG30075 (uncharacterized protein)
- shu (shutdown)
- Stip1 (Stress induced phosphoprotein 1)
- unc-45 (uncoordinated 45)
